synaptic vesicle priming
Macaca mulatta, Gene Ontology annotations

A process that converts synaptic vesicles to a state of competence for calcium triggered fusion with the active zone membrane by bringing the two membranes into very close proximity. Priming typically (but not always) occurs after docking (Jahn and Fasshauer, 2012). Primed vesicles are also capable of spontaneously fusing with the active zone membrane.

Identifier: GO:0016082
Parent terms: is a protein-containing complex assembly; is a exocytic process; part of synaptic vesicle exocytosis
Aspect: biological process
Evidence codes: IBA biological aspect of ancestor; IEA electronic annotation

Genes annotated directly (2):
- SNCA (synuclein alpha): involved in, IEA; IBA
- SV2A (synaptic vesicle glycoprotein 2A): involved in, IBA; IEA

Genes annotated directly: involved in, IBA (11):
OTOF RIMS1 RIMS2 RIMS3 SNAP23 SNAP25 SNAP29 SNAP47 UNC13A UNC13B UNC13C

Genes annotated directly: involved in, IEA (4):
- CADPS2 (calcium dependent secretion activator 2)
- EFR3A (EFR3 homolog A)
- NAPA (NSF attachment protein alpha)
- RPH3A (rabphilin 3A)
